Kinase: RPS6KA1 (ribosomal protein S6 kinase A1)
Species: Homo sapiens
Database: KEA3, prePPI library
Content: binding partners predicted by PrePPI

Interacting proteins (494):
ABL1, ACACA, ACAP1, ADCK2, ADRB2, AGAP5, AKT1, AKT2, AKT3, AMHR2, ANK2, ANK3, ANKK1, ANKRD16, ANKRD44, ANKRD52, ANKS4B, ANKS6, APP, ARAF, ARRB2, ASB16, ASB18, ATXN3, AURKA,
AURKB, AURKC, BAD, BCL3, BCR, BLK, BMX, BRAF, BRCA1, BRSK2, BTK, BUB1, BUB1B, CAMK1, CAMK1D, CAMK1G, CAMK2A, CAMK2B, CAMK2D, CAMK2G, CAMKK1, CAMKK2, CAMKV, CAMTA2, CAPN1,
CARHSP1, CASP7, CCNA2, CCND2, CCND3, CCNE1, CCNF, CCT4, CDC37, CDC42BPA, CDC42BPB, CDC42BPG, CDC7, CDK1, CDK10, CDK11A, CDK11B, CDK13, CDK16, CDK17, CDK18, CDK2, CDK20, CDK4, CDK5,
CDK8, CDK9, CDKL1, CDKL2, CDKN1B, CEBPB, CFL1, CHEK1, CHEK2, CHUK, CILK1, CIT, CLK2, CLK3, CLK4, CNDP2, CNPPD1, COBL, CREB1, CREBBP, CSF1R, CSK, CSNK1A1, CSNK1D, CSNK1E,
CSNK1G1, CSNK1G2, CSNK1G3, CSNK2A1, CSNK2A2, CSNK2A3, CSNK2B, CTNNB1, DAPK1, DAPK2, DAPK3, DAPP1, DBNL, DCLK1, DCLK2, DCLK3, DDAH2, DDR1, DDR2, DGKZ, DHX37, DLC1, DMPK, DYRK1B, DYRK2,
DYRK4, EDC3, EEF1D, EEF2, EEF2K, EGFR, EIF2AK1, EIF2AK2, EIF2AK4, EIF4B, EIF4H, EP300, EPHA1, EPHA2, EPHB2, EPHB4, ERBB3, ERN1, ERN2, ESR1, ETV1, EZR, FEM1C, FES, FGFR1,
FGFR2, FGFR3, FGFR4, FGR, FLNA, FLT4, FOS, FRK, GAK, GBP2, GINS2, GMFB, GNAI2, GNS, GRB2, GRK1, GRK2, GRK3, GRK4, GRK5, GRK6, GRN, GSK3A, GSK3B, GSR,
GUCY2C, HCK, HCLS1, HDAC1, HIPK1, HIPK2, HSH2D, HSP90AA1, HSP90AB1, HSPA4, HSPA8, IKBKB, IKBKE, ILK, ILKAP, INSR, IRAK1, IRAK2, IRAK3, IRAK4, IRS1, IRS2, ITGB2, ITK, JAK2,
JAK3, KALRN, KDR, KSR1, KYNU, L1CAM, LASP1, LATS1, LATS2, LCK, LDHA, LDHB, LIMK1, LIMK2, LMTK1, LRRK1, LYN, MADD, MAGI1, MAP2K1, MAP2K2, MAP2K3, MAP2K5, MAP2K7, MAP3K10,
MAP3K11, MAP3K12, MAP3K13, MAP3K14, MAP3K2, MAP3K20, MAP3K21, MAP3K3, MAP3K4, MAP3K5, MAP3K6, MAP3K7, MAP3K8, MAP3K9, MAP4K1, MAP4K2, MAP4K3, MAP4K4, MAP4K5, MAPK1, MAPK11, MAPK12, MAPK13, MAPK14, MAPK15,
MAPK3, MAPK4, MAPK6, MAPK7, MAPK9, MAPKAPK2, MAPKAPK3, MAPKAPK5, MAPT, MARK1, MARK2, MARK3, MARK4, MAST1, MAST2, MAST3, MAST4, MASTL, MATK, MELK, MERTK, METTL1, MIB2, MINK1, MITF,
MKNK1, MKNK2, MLKL, MOS, MPP1, MTOR, MVD, MXD1, MYLK2, NEK1, NEK10, NEK11, NEK2, NEK3, NEK4, NEK6, NEK7, NEK8, NEK9, NFKB1, NFKBIA, NFKBIB, NFKBID, NFKBIE, NIM1K,
NLK, NOTCH1, NPEPPS, NPR1, NR4A1, NR4A2, NR4A3, NRBP1, NTRK1, NUAK1, NUAK2, OXSR1, PAK1, PAK2, PAK3, PAK4, PAK6, PASK, PDCD4, PDPK1, PDPK2P, PEPD, PGD, PHAX, PHKG1,
PHKG2, PIM1, PIM2, PIM3, PKMYT1, PKN1, PKN2, PKN3, PLA2G6, PLK1, PLK2, PLK3, PLK4, PLK5, PNCK, PNPLA6, POLDIP3, PPM1G, PPP1R12A, PPP1R16A, PPP1R3A, PRAG1, PRKAA1, PRKAA2, PRKAB1,
PRKACA, PRKACB, PRKACG, PRKAR1B, PRKAR2A, PRKCA, PRKCB, PRKCD, PRKCE, PRKCG, PRKCH, PRKCI, PRKCQ, PRKCZ, PRKD1, PRKD2, PRKD3, PRKG1, PRKG2, PRKX, PRKY, PRP4K, PSKH1, PSKH2, PTK2B,
PTK6, PTPN6, PXK, RAB24, RAC2, RAD23B, RAF1, RHOA, RHOC, RHOG, RIOK3, RIPK1, RIPK2, RIPK3, RIPK4, RNASEL, ROCK1, ROCK2, ROS1, RPS6, RPS6KA1, RPS6KA2, RPS6KA3, RPS6KA4, RPS6KA5,
RPS6KA6, RPS6KB1, RPS6KB2, RPS6KC1, RPS6KL1, RPTOR, SBK1, SBK2, SCLT1, SCYL1, SCYL2, SFN, SGK1, SGK3, SH2D3A, SH2D3C, SHANK1, SHANK2, SIK1, SIK2, SIK3, SLK, SMAD3, SMG5, SNRK,
SQSTM1, SRC, SRF, SRPK1, SRPK2, SRSF5, STAT1, STAT3, STK10, STK11, STK16, STK17B, STK24, STK25, STK26, STK31, STK32B, STK32C, STK33, STK35, STK36, STK38, STK38L, STK4, STK40,
STRADA, STRADB, SYK, TAOK2, TAOK3, TBCK, TESK2, TGFBR1, TLK1, TLK2, TNIK, TNK2, TNNI3K, TOB1, TOB2, TRAF2, TRIB1, TRIB2, TRIB3, TRIM28, TSC1, TSC2, TSSK1B, TSSK2, TSSK4,
TSSK6, TTBK1, TTK, TYK2, ULK1, ULK3, VASP, VAV1, VCP, VRK3, WNK2, YBX1, YWHAB, YWHAE, YWHAG, YWHAH, YWHAQ, YWHAZ, ZAP70
